TAOK1 (Homo sapiens): relations recorded in curated interaction databases

TAOK1 interacts with ABITRAM (IntAct/BioGRID) [PMID 28514442, 33961781]; ANO7 (BioGRID) [PMID 32176628]; ATF2 (BIND) [PMID 15546613]; BCL6 (BIND) [PMID 15531890, 15577913]; BMI1 (IntAct) [PMID 34316702]; BTN3A1 (BioGRID) [PMID 33961781]; C8orf33 (IntAct/BioGRID) [PMID 21900206]; CDC42 (BioGRID) [PMID 31871319]; CDC5L (IntAct) [PMID 31413325]; CFTR (IntAct) [PMID 36012204]; CSNK1E (IntAct/BioGRID) [PMID 21900206]; CTNNB1 (BIND) [PMID 15304487]; DYNC1I1 (IntAct/BioGRID) [PMID 21900206]; DYRK2 (IntAct/BioGRID) [PMID 32707033]; E2F1 (BIND) [PMID 10766737, 11799066, 11799067]; E2F2 (BIND) [PMID 10766737]; E2F3 (BIND) [PMID 10766737]; E2F4 (BIND) [PMID 10766737, 11799066, 11799067, 15525513, 15782160]; ESR1 (BIND) [PMID 15304487]; ETS2 (BIND) [PMID 12637547]; FBXW7 (BioGRID) [PMID 33658012]; GEMIN7 (IntAct/BioGRID) [PMID 21900206]; HDLBP (BioGRID) [PMID 36244648]; HTRA4 (IntAct/BioGRID) [PMID 31470122]; JUN (BIND) [PMID 15546613].
TAOK1 interacts with KCNK3 (IntAct) [PMID 36012204]; LATS1 (BioGRID) [PMID 35027733]; LDHA (BioGRID) [PMID 35271311]; MAGEA9 (BioGRID) [PMID 33961781]; MAGEA9B (BioGRID) [PMID 33961781]; MAP2K3 (HPRD) [PMID 9786855]; MAP3K7 (BioGRID) [PMID 16893890]; MAPK15 (IntAct/BioGRID) [PMID 32707033]; MAPT (IntAct) [PMID 35063084]; MARK1 (HPRD) [PMID 14517247]; MARK2 (IntAct/DIP) [PMID 19966800]; MBD2 (BIND) [PMID 14633992]; MCAT (BioGRID) [PMID 33961781]; NCOA3 (BIND) [PMID 15788656]; NCOR1 (BIND) [PMID 15531890, 15788656]; NCOR2 (BIND) [PMID 15531890]; NR2C2 (BioGRID) [PMID 30463901]; NTRK1 (BioGRID) [PMID 25921289]; OCIAD2 (IntAct/BioGRID) [PMID 30021884]; ODF2 (IntAct) [PMID 35709258]; PLEKHN1 (BioGRID) [PMID 33961781]; PRNP (BioGRID) [PMID 36543142]; RAF1 (BioGRID) [PMID 36244648]; RASSF2 (BioGRID) [PMID 35271311]; RBL2 (BIND) [PMID 10766737, 15525513, 15861133].
TAOK1 interacts with RIGI (BioGRID) [PMID 32513696]; S100A7 (BioGRID) [PMID 35271311]; SNW1 (IntAct/BioGRID) [PMID 20467437]; SQSTM1 (BioGRID) [PMID 30581152]; SRBD1 (BioGRID) [PMID 22939629]; SRC (BIND) [PMID 15788656]; STK25 (IntAct/BioGRID) [PMID 23455922, 26186194, 28514442, 32707033, 33961781]; STK26 (IntAct/BioGRID) [PMID 23455922, 32707033]; STK4 (IntAct/BioGRID) [PMID 20562859]; TAF1 (BIND) [PMID 15988478]; TAOK2 (IntAct/BioGRID) [PMID 32707033]; TAOK3 (IntAct/BioGRID) [PMID 32707033]; TRIM67 (BioGRID) [PMID 36215168]; UBASH3A (IntAct) [PMID 35914814]; VIRMA (BioGRID) [PMID 29507755]; WT1 (IntAct/BioGRID) [PMID 21900206]; YWHAB (IntAct/BioGRID) [PMID 28514442, 33961781]; YWHAG (IntAct/BioGRID) [PMID 28514442, 33961781]; YWHAH (IntAct/BioGRID) [PMID 28514442, 33961781]; YWHAQ (IntAct/BioGRID) [PMID 28514442, 33961781]; ZRANB1 (BioGRID) [PMID 35944360].